Gene set: Lewy Body Disease
Species: Homo sapiens
Database: Enrichr library PhenGenI Association 2021
Set type: genes mapped to variants associated with a trait
Resource: https://www.ncbi.nlm.nih.gov/gap/phegeni

Genes (25):
HMX3, RPS15P6, MYO7A, ABRA, SSTR1, SAA1, RPL21P59, HMGB1P46, PTMAP6, GARNL3, CNTLN, EIF4BP1, PDLIM5, CTNND2, GPR37, TTC6, PARVB, YWHAZP1, POT1, TFAP2C, VPS36, ACADSB, HPS5, APOE, FRMD3
